Organism: Homo sapiens
Source: Human Phenotype Ontology gene annotations

Genes with this phenotype in their diseases (1):
- FGF3 (fibroblast growth factor 3): deafness with labyrinthine aplasia, microtia, and microdontia (OMIM:610706, 3/4)

Phenotype: Jugular foramen stenosis
Reduction in diameter of the jugular foramen, an opening in the base of the skull that is located behind the carotid canal and is formed by the temporal bone and the occipital bone. The inferior petrosal sinus, three cranial nerves, the sigmoid sinus, and meningeal arteries pass through the jugular foramen.
Identifier: HP:6000376
Parent terms: is a Abnormal skull base morphology
